Organism: Homo sapiens
Source: Enrichr library Rummagene transcription factors
Set type: gene sets mined from supplementary tables of open-access papers
Resource: https://rummagene.com/

Genes (93):
- ABCB5 (ATP binding cassette subfamily B member 5)
- ADIPOR1 (adiponectin receptor 1)
- AMFR (autocrine motility factor receptor)
- ANAPC7 (anaphase promoting complex subunit 7)
- ANP32B (acidic nuclear phosphoprotein 32 family member B)
- ARL4A (ARF like GTPase 4A)
- ASPM (assembly factor for spindle microtubules)
- ATAD5 (ATPase family AAA domain containing 5)
- BBC3 (BCL2 binding component 3)
- BIRC7 (baculoviral IAP repeat containing 7)
- BRIP1 (BRCA1 interacting DNA helicase 1)
- BTF3 (basic transcription factor 3)
- CCNB3 (cyclin B3)
- CCNG2 (cyclin G2)
- CDC26 (cell division cycle 26)
- CDKL1 (cyclin dependent kinase like 1)
- CENPE (centromere protein E)
- CIZ1 (CDKN1A interacting zinc finger protein 1)
- CTSC (cathepsin C)
- CUL2 (cullin 2)
- CUL4A (cullin 4A)
- CUL7 (cullin 7)
- CYB5R3 (cytochrome b5 reductase 3)
- DAB2IP (DAB2 interacting protein)
- DET1 (DET1 partner of COP1 E3 ubiquitin ligase)
- DFFB (DNA fragmentation factor subunit beta)
- DIABLO (diablo IAP-binding mitochondrial protein)
- DMC1 (DNA meiotic recombinase 1)
- DTL (denticleless E3 ubiquitin protein ligase adapter)
- EMSY (EMSY transcriptional repressor, BRCA2 interacting)
- ERCC8 (ERCC excision repair 8, CSA ubiquitin ligase complex subunit)
- FBXL4 (F-box and leucine rich repeat protein 4)
- FBXO4 (F-box protein 4)
- FBXO7 (F-box protein 7)
- FBXO9 (F-box protein 9)
- FBXW8 (F-box and WD repeat domain containing 8)
- FZR1 (fizzy and cell division cycle 20 related 1)
- GMPS (guanosine monophosphate synthase)
- GORAB (golgin, RAB6 interacting)
- HERC2 (HECT and RLD domain containing E3 ubiquitin protein ligase 2)
- HERC3 (HECT and RLD domain containing E3 ubiquitin protein ligase 3)
- HK1 (hexokinase 1)
- JAZF1 (JAZF zinc finger 1)
- KIF18A (kinesin family member 18A)
- KIF20B (kinesin family member 20B)
- KNL1 (kinetochore scaffold 1)
- PARP2 (poly(ADP-ribose) polymerase 2)
- PARP3 (poly(ADP-ribose) polymerase family member 3)
- PIP5K1B (phosphatidylinositol-4-phosphate 5-kinase type 1 beta)
- PITHD1 (PITH domain containing 1)
- POMP (proteasome maturation protein)
- PPP2R5B (protein phosphatase 2 regulatory subunit B'beta)
- PRF1 (perforin 1)
- PSMA2 (proteasome 20S subunit alpha 2)
- PSMA6 (proteasome 20S subunit alpha 6)
- PSMB1 (proteasome 20S subunit beta 1)
- PSMB2 (proteasome 20S subunit beta 2)
- PSMB3 (proteasome 20S subunit beta 3)
- PSMB6 (proteasome 20S subunit beta 6)
- PSMB7 (proteasome 20S subunit beta 7)
- PSMC4 (proteasome 26S subunit, ATPase 4)
- PSMD12 (proteasome 26S subunit, non-ATPase 12)
- PSMD13 (proteasome 26S subunit, non-ATPase 13)
- PSMD6 (proteasome 26S subunit, non-ATPase 6)
- PTMS (parathymosin)
- RAB5B (RAB5B, member RAS oncogene family)
- RAD23B (RAD23 nucleotide excision repair protein B)
- RGCC (regulator of cell cycle)
- SFRP2 (secreted frizzled related protein 2)
- STEAP3 (STEAP3 metalloreductase)
- STIL (STIL centriolar assembly protein)
- STOML2 (stomatin like 2)
- TNFRSF10A (TNF receptor superfamily member 10a)
- TNFRSF10B (TNF receptor superfamily member 10b)
- TNFRSF10C (TNF receptor superfamily member 10c)
- TNFRSF10D (TNF receptor superfamily member 10d)
- TPX2 (TPX2 microtubule nucleation factor)
- TUBA1C (tubulin alpha 1c)
- TXNL1 (thioredoxin like 1)
- UBE2C (ubiquitin conjugating enzyme E2 C)
- UBE2E1 (ubiquitin conjugating enzyme E2 E1)
- UBE2E2 (ubiquitin conjugating enzyme E2 E2)
- UBE2J1 (ubiquitin conjugating enzyme E2 J1)
- UBE2M (ubiquitin conjugating enzyme E2 M)
- UBE2Q1 (ubiquitin conjugating enzyme E2 Q1)
- UBE4A (ubiquitination factor E4A)
- UBE4B (ubiquitination factor E4B)
- UBOX5 (U-box domain containing 5)
- UBXN6 (UBX domain protein 6)
- WBP2 (WW domain binding protein 2)
- XPO7 (exportin 7)
- ZER1 (zyg-11 related cell cycle regulator)
- ZRANB1 (zinc finger RANBP2-type containing 1)

Set: PMC6405310-NIHMS1500764-supplement-2.xlsx-Table S18 List Of KD genes-Table S18 Key Driver Genes Ranked By Enrichment Ratio AR
Study: PMC6405310
